Organism: Schizosaccharomyces pombe
Source: Gene Ontology annotations
Aspect: biological process
Evidence codes: IBA biological aspect of ancestor; IGI genetic interaction; IMP mutant phenotype

Genes annotated directly (1):
- vht1 (plasma membrane vitamin H transmembrane transporter Vht1): involved in, IMP PMID:12557275; IBA

Shown not to apply (1):
- SPOM_SPAC1B3.15C (vitamin H transporter): involved in, IGI with SGD:S000003297 PMID:12557275

GO term: biotin import across plasma membrane
The directed movement of biotin from outside of a cell, across the plasma membrane and into the cytosol.
Identifier: GO:1905135
Synonyms: biotin import into cell
Parent terms: is a biotin transport; is a vitamin transmembrane transport; is a import across plasma membrane; is a carboxylic acid transmembrane transport
